# COV644

Organism: Homo sapiens
Source: Harmonizome dataset CCLE Cell Line Gene CNV Profiles
Set type: cell line
Association: gene-cell line associations by copy number variation of gene across cell lines
Measurement: copy number variation by microarray

cell line derived from ovary (Cancer Cell Line Encyclopedia)

High copy number (191):
S100A7A, S100A4, S100A5, S100A9, RAB13, GATAD2B, RPS27, NPR1, CRTC2, JTB, CREB3L4, DENND4B, S100A12, INTS3, S100A8, S100A3, S100A6, ILF2, SLC27A3, SLC39A1, NUP210L, S100A2, SNAPIN, S100A7P3, PGLYRP3,
PGLYRP4, S100A14, S100A13, S100A16, S100A1, CHTOP, MIR3913-1, MIR3913-2, FRS2, LRRC10, LYZ, CCT2, YEATS4, BEST3, CNOT2, RAB3IP, S100A7, PTPRR, PTPRB, KCNMB4, ESM1, GZMA, MIR1279, CPSF6, ATP7B,
GZMK, LOC100507250, SNORA70G, RAP1B, GPX8, MTREX, MIR5687, RNF138P1, PLPP1, MIR449B, MIR449A, CDC20B, MIR449C, CCNO, MCIDAS, DHX29, NUP107, SLC35E3, CPM, MC5R, CIDEA, MDM2, MIR4526, MIMS1, RNMT,
MIR5190, LDLRAD4-AS1, C18orf61, CYP4F35P, SF3A2, PLEKHJ1, MIR1227, AMH, MIR4321, OAZ1, PEAK3, JSRP1, CEP76, CEP192, PSMG2, PTPN2, SEH1L, PRELID3A, AFG3L2, TUBB6, LRRC30, MC2R, MIR3976HG, MIR3976, TMEM200C,
CXADRP3, POTEC, LSM7, TWSG1, RALBP1, LAMA1, LINC00668, DOT1L, ANKRD20A5P, LINGO3, LOC644669, SPIRE1, UQCR11, MPPE1, CHMP1B, MIR3156-2, LINC00526, LINC00667, AKAIN1, ZBTB14, EPB41L3, SPPL2B, NDUFV2, ANKRD12, IMPA2,
MIR4317, LINC01387, ARHGAP28, BTBD2, ABHD17A, LDLRAD4, CSNK1G2-AS1, GNAL, ADAT3, SCAMP4, RAB12, MTCL1, KLF16, ZNF519, TCF3, ATP8B3, CSNK1G2, MIR1909, LOC100288123, REXO1, IZUMO4, AP3D1, L3MBTL4, MOB3A, USP14,
THOC1, ONECUT3, ANKRD30B, LOC100192426, ROCK1P1, LINC00470, MKNK2, ADCYAP1, METTL4, NDC80, COLEC12, TYMS, CLUL1, TYMSOS, CBX3P2, LOC727896, LPIN2, EMILIN2, DLGAP1-AS5, YES1, DLGAP1-AS3, ENOSF1, MYOM1, PTPRM, MYL12A,
MYL12B, CETN1, SMCHD1, CAB39L, MLNR, SETDB2, CDADC1, FNDC3A, DLGAP1-AS1, TGIF1, EBPL, KPNA3, RCBTB1, PHF11, ARL11, DLGAP1

Low copy number (442):
CHM, AWAT2, MEG9, SCARF2, ECM2, MST1P2, SRP54, PML, CENPP, THOC5, TDRD5, POTEM, BCL2, OR4M1, OR4K1, OR4K2, AJUBA, HAUS4, RBM23, PRMT5, C14orf93, MIR4707, PSMB11, PSMB5, CDH24,
CEBPE, MMP14, SLC7A7, MRPL52, OXA1L, PABPN1, BCL2L2-PABPN1, PPP1R3E, BCL2L2, HOMEZ, MIR208A, MYH7, SLC22A17, MIR208B, IL25, MYH6, EFS, CMTM5, NGDN, TOX4, SNORD8, RAB2B, METTL3, RPGRIP1, SNORD9,
OR10G3, SUPT16H, SALL2, OR5AU1, TMEM253, LINC00641, SLC35E4, SEC14L4, SDC4P, TCN2, SEC14L3, SEC14L6, PES1, MIR3200, UFD1, G2E3, ARHGAP5-AS1, OR11H2, GPR33, MIR624, LOC100506071, STRN3, DAD1, ADCY10P1, SCFD1,
COCH, C22orf39, MRPL40, OR4Q3, ACIN1, SLC7A8, REM2, OSGEP, PIP4P1, KLHL33, APEX1, PNP, RNASE10, OR4K17, OR11H4, OR4N5, TTC5, SNORD126, CCNB1IP1, RPPH1, TEP1, RNASE12, OR11H6, OR11G2, OR4K13,
TUBA8, PEX26, OR4K14, HNRNPC, ZNF219, ARHGEF40, RNASE7, RNASE8, SLC39A2, NDRG2, TPPP2, OR4K15, AP1G2, ZFHX2, THTPA, JPH4, DUSP18, GAL3ST1, DHRS2, OSBP2, CCDC102B, EGLN3, RNASE2, DTD2, GIMD1,
DHRS4-AS1, UACA, NDST4, OR11H12, OR4K5, MIR5586, GZMH, CTSG, GZMB, CMA1, AP4S1, LOC642426, OR6S1, RNASE9, RNASE11, DHRS4L1, METTL17, RNASE6, RNASE1, EDDM3B, HEATR5A, EDDM3A, LINC00290, MIR648, FLJ41941,
RNASE3, DKK2, HECTD1, TSSK2, ESS2, ATP6V1E1, CECR2, CBLN3, NFATC4, MIR4307, RIPK3, ABHD4, HSFY1P1, FOXG1, LINC01551, C14orf180, TMEM179, NRL, CPNE6, FITM1, PSME1, PSME2, EMC9, DCAF11, PCK2,
MIR3198-1, TRMT61A, RD3L, CKB, C14orf119, BAG5, ZFYVE21, COA8, LRP10, SNORA28, KLC1, EIF5, XRCC3, ATP5MJ, CHD8, OR10G2, OR4E2, NELL1, PNMA3, PPARG, MICAL3, DGCR11, GSC2, TMEM121B, CECR3,
HDHD5-AS1, ANKRD9, MIR4309, SDR39U1, KHNYN, NYNRIN, LINC00605, TNFAIP2, ARHGAP5, RNASE2CP, SGO1-AS1, SGO1, LTB4R2, ADCY4, CIDEB, LTB4R, MOK, CINP, ZNF839, PPP2R5C, MIR4710, VESTAR, INF2, AKT1, SIVA1,
ZBTB42, ADSS1, LINC00239, CARMIL3, RNF31, TM9SF1, IRF9, TINF2, REC8, NEDD8-MDP1, CHMP4A, TSSK4, NEDD8, MDP1, IPO4, GMPR2, BID, PPP1R13B-DT, TDRD9, LINC00645, PARP2, PPP1R13B, GABBR2, MARK3, ATP11A,
DGCR5, SNORD114-16, SNORD114-15, SNORD114-27, SNORD114-14, SNORD114-10, SNORD114-17, SNORD114-29, MIR380, SNORD114-19, SNORD114-9, SNORD114-18, SNORD114-8, SNORD114-13, SNORD114-12, SNORD114-28, SNORD114-11, SNORD114-7, SNORD114-31, MIR411, MIR299, MIR379, SNORD114-30, PRKD1, IL17RA,
ADA2, MIR203A, MIR203B, KIF26A, ASPG, VAPA, NAPG, CECR7, EXOC3L4, HDHD5, NOP9, DIO3OS, DIO3, MIR1247, WDR20, HSP90AA1, CEP170B, ANG, RNASE4, AHNAK2, PLD4, TECPR2, CRIP2, CRIP1, TEDC1,
MTA1, GPR132, TEX22, CDCA4, TMEM121, RABGGTA, TGM1, NEB, BTBD6, PACS2, MIR1193, MIR494, MIR654, MIR487B, MIR300, MIR376B, MIR376C, MIR543, MIR1185-1, MIR376A2, MIR539, MIR381, MIR495, MIR889, MIR1185-2,
MIR376A1, OR4L1, RNASE13, COL22A1, ZBTB46, MIR1197, MIR329-1, MIR329-2, MIR323A, MIR758, SNORD114-24, SNORD114-26, SNORD114-25, SNORD114-23, SNORD114-20, SNORD114-22, SNORD114-21, DHRS4, BCL2L13, TXNDC2, PPP4R1, DHRS1, DGCR2, KAT2B, AMN,
MIR134, MIR487A, MIR377, MIR409, MIR541, MIR668, MIR412, MIR496, MIR410, MIR485, MIR655, MIR369, MIR323B, MIR382, MIR154, MIR656, RCOR1, CLBA1, USP18, CAD, NUDT14, JAG2, BRF1, NOVA1, GAB4,
ANKRD30A, OR11H1, POT1, MAVS, APCDD1, CDC42BPB, CHL1, OR4N2, SLC25A1, POTEG, RAB31, HIRA, CEP128, PIEZO2, RBBP8, MIR4741, DYNC1H1, DGCR6, NUBPL, SOAT1, CYP4F30P, CLTCL1, XKR3, AKAP6, CFC1,
GGT3P, MST1L, BIN1, TRAF3, MAMDC2, MGAM, STXBP6, RMC1, NPC1, CABYR, ANKRD29, RIOK3, MIR320C2, TTC39C, CABLES1, LAMA3, RNU6-53P, PRKN, IMPACT, HRH4, OSBPL1A, MIR5009, MARCHF8, H2AP, LINC00707,
DYNLT3, XK, CYBB, COL4A1, FAM47C, TRIO, PRRG1, SLC35D4, LOC729950, WWC2-AS2, CIBAR1P2, ANKRD62P1-PARP4P3, ING2, LOC389247, SS18, PSMA8, RPGR
